PURA (purine rich element binding protein A)
Homo sapiens, ChEA3 tissue library, all tissues

Content: genes co-expressed with the factor in samples of this tissue

Co-expressed genes (300):
ATP1B1, GABRA4, MTR, AKAP11, ZNF483, CDR1, LONRF2, ATP9A, GRIN2A, CAMK2N1, PEX5L, TMOD2, F8A1, VAX2, DNAJC6, IDS, KCNA2, FOXN4, NAPB, MICU3, CADM2, ARFGEF3, MTURN, SLC8A1, ATG2B,
KCNA1, CLVS2, SLC1A2, IGIP, GABRA1, HIPK2, GRIN2B, DNM3, MBNL2, YWHAG, CHN1, MOB1B, CPE, RAPGEF5, AGAP2, SLC7A14, PCDHGA7, RP11-385D13.1, SV2B, SECISBP2L, KCNMA1, PPP2R2C, MAP1A, DYNLT2, NECAB1,
GABRB2, BMPR2, AC138517.6, CPEB4, TACC1, PREPL, NFAT5, CEMP1, SNAP25, ZNF365, AHCYL1, DIRAS2, KCTD16, PRUNE2, TMEM144, MRTFB, AK5, NPTN, SNAP91, GLS, TTLL7, CHMP4C, ATP2B2, SAFB2, AP000769.1,
RIN2, AAK1, RASGRF1, SHTN1, RP11-262M14.2, EEA1, CALM1, WDFY3, DOCK3, TPTE2P3, HSBP1L1, PSD3, VSNL1, PCLO, ST8SIA3, CHGB, ADAM22, ARHGEF12, MOBP, GRM5, MICD, KCNS2, SORT1, CBX6, VAMP2,
MT-ND6, PRKCE, PPP3R1, SCG5, BMI1, USP8P1, ZBTB38, ATRNL1, ANKH, NR1D2, UNC80, SYNJ1, PTMAP5, RAB21, ZMAT3, HCN1, RAET1K, ELL2, KCNMB2, VPS13C, CAMK2A, BLTP1, MYO5A, DST, CNTN1,
MYCBP2, CLIP1, LMBRD2, FBXW7, GUCY1A2, SAMD12, NFIC, STEAP2, GOLGA4, TTR, RP3-388M5.8, GCG, SPOCK1, FRRS1L, PPM1A, ZBTB4, STXBP5L, URAD, RAB3C, ZBTB7A, RGS4, AJAP1, NF1, CADPS2, NFIX,
PRKACB, PKP4, SH3GL2, SLC2A13, FGF1, NAP1L2, MEF2A, DLG2, ARHGAP5, RP11-47I22.4, KLF9, PPP3CB, GNAO1, SLC6A17, ZHX3, ABLIM1, ATP9B, HSPA2, SLK, COBL, TM4SF4, ACSL6, MIGA1, BSN, RP1-34B20.4,
ZBTB18, ABCA6, KCNS1, PER3, RGS7BP, PDK4, UBR3, PCSK2, KCNC2, SYNE1, ERMN, SSX2IP, NCKAP1, KCNC1, LIMCH1, KIF5A, PURB, LNPEP, DPP8, ATP2B3, ZYG11B, SLC24A2, CPEB3, C5orf63, RPSAP13,
STX1B, AQP4, LARP4P, YPEL2, SYN2, FMN2, GOLGB1, SCN2A, TPPP, ZC3H6, PLEKHH1, NCAM2, OPA1, SPTBN1, CDS2, GFOD1, H4C8, AC006483.5, VPS13D, RP11-482L11.1, FGF14, GABRG1, FAP, RAPGEF4, SCD5,
RALGAPA1, SCGN, SLC4A10, KIAA1328, BRD10, PCF11, UHMK1, PLCB1, DAAM2, EFR3A, RBFOX1, BLOC1S6, CACNB4, SYT16, BPNT2, PLCXD3, MECP2, SCN8A, KLF10, CAMSAP2, ERBIN, ATP8A1, ENPP2, PTPN11, SYT7,
SFT2D2, SLMAP, MAP9, ROCK2, EPB41L3, FBXO9, SPTBN4, LPP, SASH1, ALKAL2, KCNJ10, DYNLL2, NFASC, TBC1D32, CLCN4, BACE1, SLC24A1, ZDHHC2, KCNH6, ABLIM2, SYNPR, SYN1, GCC2, CNNM2, FTO,
SGMS2, SYT1, PLEKHB1, MBP, GPR158, FAIM2, SLC12A5, MAGI3, ALDH1A1, ATXN1, LMTK2, PAQR6, PARM1, GABRG2, NETO1, EPB41L1, TMEM45A, ZBTB20, ANKRD18B, PNMA2, CLOCK, PPM1L, PTPRT, NSRP1P1, OGFRL1
